microRNA set: GO0015630 microtubule cytoskeleton
Species: Homo sapiens
Database: miEAA, miRWalk GO mature

microRNAs (152):
hsa-let-7a-5p, hsa-let-7b-5p, hsa-let-7c-5p, hsa-let-7e-5p, hsa-let-7f-5p, hsa-miR-1-3p, hsa-miR-100-5p, hsa-miR-101-3p, hsa-miR-103a-3p, hsa-miR-106a-5p, hsa-miR-106b-3p, hsa-miR-106b-5p, hsa-miR-107, hsa-miR-10a-3p, hsa-miR-10a-5p, hsa-miR-10b-5p, hsa-miR-1180-3p, hsa-miR-122-5p, hsa-miR-1226-3p, hsa-miR-1229-3p, hsa-miR-124-3p, hsa-miR-125a-5p, hsa-miR-125b-5p, hsa-miR-1260b, hsa-miR-128-3p,
hsa-miR-1301-3p, hsa-miR-130b-3p, hsa-miR-132-3p, hsa-miR-140-3p, hsa-miR-141-3p, hsa-miR-142-3p, hsa-miR-143-3p, hsa-miR-148a-3p, hsa-miR-148b-3p, hsa-miR-149-3p, hsa-miR-149-5p, hsa-miR-151a-3p, hsa-miR-155-5p, hsa-miR-15b-5p, hsa-miR-16-5p, hsa-miR-17-3p, hsa-miR-17-5p, hsa-miR-182-5p, hsa-miR-183-5p, hsa-miR-185-5p, hsa-miR-186-5p, hsa-miR-18a-3p, hsa-miR-18a-5p, hsa-miR-18b-5p, hsa-miR-192-5p,
hsa-miR-193a-3p, hsa-miR-193b-3p, hsa-miR-196a-5p, hsa-miR-196b-5p, hsa-miR-197-3p, hsa-miR-199a-3p, hsa-miR-19a-3p, hsa-miR-19b-3p, hsa-miR-200a-3p, hsa-miR-200b-3p, hsa-miR-200c-3p, hsa-miR-204-5p, hsa-miR-20a-5p, hsa-miR-21-5p, hsa-miR-210-3p, hsa-miR-215-5p, hsa-miR-218-5p, hsa-miR-22-3p, hsa-miR-221-3p, hsa-miR-222-3p, hsa-miR-23b-3p, hsa-miR-24-3p, hsa-miR-25-3p, hsa-miR-26a-2-3p, hsa-miR-26a-5p,
hsa-miR-26b-5p, hsa-miR-28-5p, hsa-miR-296-3p, hsa-miR-29b-2-5p, hsa-miR-29c-3p, hsa-miR-301a-3p, hsa-miR-302a-3p, hsa-miR-302b-3p, hsa-miR-302c-3p, hsa-miR-302d-3p, hsa-miR-30a-3p, hsa-miR-30a-5p, hsa-miR-30c-5p, hsa-miR-30e-3p, hsa-miR-3176, hsa-miR-32-5p, hsa-miR-320a-3p, hsa-miR-320b, hsa-miR-320c, hsa-miR-324-3p, hsa-miR-324-5p, hsa-miR-328-3p, hsa-miR-330-3p, hsa-miR-331-3p, hsa-miR-335-5p,
hsa-miR-339-5p, hsa-miR-33a-5p, hsa-miR-340-3p, hsa-miR-340-5p, hsa-miR-342-3p, hsa-miR-342-5p, hsa-miR-34a-5p, hsa-miR-361-5p, hsa-miR-3619-5p, hsa-miR-365a-3p, hsa-miR-373-3p, hsa-miR-374b-5p, hsa-miR-375-3p, hsa-miR-3934-5p, hsa-miR-421, hsa-miR-423-3p, hsa-miR-423-5p, hsa-miR-425-5p, hsa-miR-429, hsa-miR-451a, hsa-miR-455-3p, hsa-miR-483-5p, hsa-miR-484, hsa-miR-501-5p, hsa-miR-505-3p,
hsa-miR-505-5p, hsa-miR-548b-3p, hsa-miR-551b-3p, hsa-miR-615-3p, hsa-miR-644a, hsa-miR-652-3p, hsa-miR-7-5p, hsa-miR-708-5p, hsa-miR-744-5p, hsa-miR-760, hsa-miR-766-3p, hsa-miR-769-3p, hsa-miR-769-5p, hsa-miR-877-3p, hsa-miR-877-5p, hsa-miR-9-5p, hsa-miR-92a-1-5p, hsa-miR-92a-3p, hsa-miR-92b-3p, hsa-miR-93-3p, hsa-miR-93-5p, hsa-miR-935, hsa-miR-940, hsa-miR-941, hsa-miR-96-5p,
hsa-miR-98-5p, hsa-miR-99b-5p
